Compound: PD135351
Species: Homo sapiens
Database: Probes & Drugs

Targets (4):
- JAK1 (Janus kinase 1): covalent; biochemical pActivity 6.01
- JAK2 (Janus kinase 2): covalent; biochemical pActivity 5.9
- JAK3 (Janus kinase 3): covalent; biochemical pActivity 8.46
- TYK2 (tyrosine kinase 2): covalent
